Organism: Homo sapiens
Source: CellMarker 2.0
Tissue: Skin
Condition: Squamous Cell Carcinoma

Marker genes (2):
- CCR7 (C-C motif chemokine receptor 7): experiment (PMID 32579974)
- CCL19 (C-C motif chemokine ligand 19): experiment (PMID 32579974)

Cell type: Migrating dendritic cell, Skin, Squamous Cell Carcinoma
Papers: Multimodal Analysis of Composition and Spatial Architecture in Human Squamous Cell Carcinoma. Cell 2020 (PMID 32579974)
